Organism: Homo sapiens
Source: Alliance of Genome Resources disease annotations
Evidence codes: IAGP association of genotype and phenotype; IEA electronic annotation

Associated genes (1):
- CTSD (cathepsin D): implicated, IAGP | implicated via orthology, IEA based on Ctsd (Mmu)

Disease: neuronal ceroid lipofuscinosis 10
A neuronal ceroid lipofuscinosis that has material basis in homozygous or compound heterozygous mutation in the CTSD gene on chromosome 11p15.
Identifier: DOID:0110725
Synonyms: cathepsin D deficiency; Ceroid Lipofuscinosis, Neuronal, Cathepsin D-Deficient; CLN10; congenital neuronal ceroid lipofuscinosis; CTSD-RELATED DISORDER; neuronal ceroid lipofuscinosis due to cathepsin D deficiency
Parent terms: is a autosomal recessive disease; is a neuronal ceroid lipofuscinosis
